GO term: dolichyl pyrophosphate Glc2Man9GlcNAc2 alpha-1,2-glucosyltransferase activity
Species: Gallus gallus
Database: Gene Ontology annotations
Description: Catalysis of the addition of the third glucose residue to the lipid-linked oligosaccharide precursor for N-linked glycosylation; the transfer of glucose from dolichyl phosphate glucose (Dol-P-Glc) on to the lipid-linked oligosaccharide Glc(2)Man(9)GlcNAc(2)-PP-Dol.
Identifier: GO:0106073
Parent terms: is a dolichyl-phosphate-glucose-glycolipid alpha-glucosyltransferase activity
Aspect: molecular function
Evidence codes: IBA biological aspect of ancestor; IEA electronic annotation

Genes annotated directly (1):
- ALG10 (ALG10, alpha-1,2-glucosyltransferase): enables, IEA; IBA
